prilocaine pharmacodynamics pathway
Homo sapiens, Rat Genome Database Pathway Ontology annotations

The pathway of prilocaine-target interaction and of the biochemical or physiological responses to drug. The drug exerts its effects by blocking the voltage-gated sodium channels. Genetic variations can cause differences in the response of the organism to the drug.

Identifier: PW:0002246
Parent terms: is a prilocaine drug pathway
Evidence codes: EXP inferred from experiment

Genes annotated directly: EXP from SMPDB (30):
- ADRA1A (adrenoceptor alpha 1A)
- ATP1A1 (ATPase Na+/K+ transporting subunit alpha 1)
- ATP1A2 (ATPase Na+/K+ transporting subunit alpha 2)
- ATP1A3 (ATPase Na+/K+ transporting subunit alpha 3)
- ATP1A4 (ATPase Na+/K+ transporting subunit alpha 4)
- ATP1B1 (ATPase Na+/K+ transporting subunit beta 1)
- ATP1B2 (ATPase Na+/K+ transporting subunit beta 2)
- ATP1B3 (ATPase Na+/K+ transporting subunit beta 3)
- ATP1B4 (ATPase Na+/K+ transporting family member beta 4)
- CACNA1A (calcium voltage-gated channel subunit alpha1 A)
- CACNA2D2 (calcium voltage-gated channel auxiliary subunit alpha2delta 2)
- CACNB1 (calcium voltage-gated channel auxiliary subunit beta 1)
- CHRNA4 (cholinergic receptor nicotinic alpha 4 subunit)
- CHRNB2 (cholinergic receptor nicotinic beta 2 subunit)
- DRD1 (dopamine receptor D1)
- FXYD2 (FXYD domain containing ion transport regulator 2)
- GRIN1 (glutamate ionotropic receptor NMDA type subunit 1)
- GRIN2A (glutamate ionotropic receptor NMDA type subunit 2A)
- GRIN3A (glutamate ionotropic receptor NMDA type subunit 3A)
- HTR1A (5-hydroxytryptamine receptor 1A)
- KCND2 (potassium voltage-gated channel subfamily D member 2)
- KCNIP2 (potassium voltage-gated channel interacting protein 2)
- OPRM1 (opioid receptor mu 1)
- PCSK2 (proprotein convertase subtilisin/kexin type 2)
- POMC (proopiomelanocortin)
- SCN10A (sodium voltage-gated channel alpha subunit 10)
- SCN1B (sodium voltage-gated channel beta subunit 1)
- SLC6A2 (solute carrier family 6 member 2)
- SLC6A3 (solute carrier family 6 member 3)
- SLC6A4 (solute carrier family 6 member 4)
